Organism: Homo sapiens
Source: DoRothEA, low-confidence levels D and E
Confidence scale: A (highest, curated) to E (lowest, predicted from motifs or co-expression)

Confidence E, positive mode of regulation (173):
ZNF680, TDRD3, METTL15, ZNF611, FAM161B, GTPBP10, FNTA, CSPP1, ZNF582, ANKMY2, TUBE1, ZNF585A, C19orf44, ZNF182, ZNF570, ZFP37, ZNF571, ZNF91, PMS1, N4BP2L2, TIGD7, MED17, KRIT1, ZNF253, STIM2,
ZNF583, EFCAB7, KIN, ZMYM6, RPAP2, TOGARAM1, GPATCH1, ZNF875, ZNF701, ZNF674, ZNF780B, CEP43, ZFP14, ICE2, ZNF283, ZNF135, CEP44, ZNF518A, MAP3K4, SNAPC3, ZC3H8, TEFM, ZNF546, TRMT13, ZNF512,
ZNF417, ZNF605, ZNF568, ZNF606, GPALPP1, ZNF569, ZNF529, KMT5B, ZNF549, ZNF566, ZNF268, MPHOSPH8, ZNF790, SPOPL, CNOT10, CASD1, CIBAR1, ZNF620, PTCD3, ZNF354B, SPOP, ZNF461, ZNF227, ZFP2, ZFYVE16,
TERF1, ZNF84, ZNF510, GABPB2, SIKE1, ZFP62, POLI, ZNF548, ZFAND4, ZSCAN26, KRABD4, ZNF782, SPIN2B, ZNF285, ZFP82, ZNF879, ZNF678, ZNF280D, ZNF320, MISO1, POGZ, ZNF793, LYRM7, ZNF420, ZNF181,
ZBED5, ZNF17, MSANTD2, RCHY1, KIF3A, METTL25, PCNX4, ZMYM1, GOPC, ZNF559, ZNF140, TTC5, BIVM, ZNF383, FAM133B, ZNF615, TIA1, TMEM260, SETDB2, ZNF75A, ZNF471, ZNF502, ARL6, RIC8B, ZNF45,
THUMPD1, MTO1, EPC1, ZNF470, ZNF808, ZNF565, TIMM21, TUBD1, HELQ, ZNF781, ZNF235, TRMT10B, MTX3, EXTL2, SMIM8, ZNF44, PEX2, ZNF585B, ZNF544, ZNF347, AP4B1, ZNF180, ZNF404, CEP162, ZZZ3,
RUFY2, SEC22A, CEP97, CRBN, ZNF10, GCFC2, GOSR1, ZNF302, RWDD3, ZNF260, ZBTB49, ZNF493, SUPT20H, THAP9, ZNF211, ZNF225, ORC4, LATS1, ZKSCAN7, ZFP90, ZNF443, SMARCAD1, TFCP2

Transcription factor: ZNF527 (zinc finger protein 527)
